# 15793299-TableD

Organism: Mus musculus
Source: Enrichr library GeneSigDB
Set type: gene signatures transcribed from tables of published papers
Resource: https://pubmed.ncbi.nlm.nih.gov/22110038/

Genes (96):
Akap12, Cdh2, Sqor, Orm1, AC154586.1, St6gal1, Pglyrp1, Serpine2, Mmp15, Csrp1, Dll1, Bkgd, Sec14l1, Rhoc, Itm2a, Folr1, Plet1, Decr1, Elf5, Csn3, Tspan13, Gpx2, Ca2, Phldb2, Phlda1,
Tnnt2, Rasa3, Tcra, Slc7a5, Mia, Stk39, C1qtnf1, Lgals1, Igfbp5, Limch1, Cd93, Ckmt1, Kank3, Wfdc18, Slc15a2, Socs2, Etv1, Gad1, Nr4a1, Prxl2a, Dsc2, Slc1a1, Anp32a, Htra1, Tns2,
Rrm2, Rnf11, Cmas, Kcnn4, Gpc4, Ugt8a, Fxyd3, Ltbp2, Ceacam1, Sema3c, B4galt6, Chek1, Dusp6, F3, Hey1, Sel1l, Skap2, Cav1, Lrp1, Rbp1, Lmo4, Esyt3, Asap1, Col11a1, Thbd,
Cotl1, Sox10, Ptger4, Bbln, Tfap2c, Klf4, Gk, Anln, Hs3st1, Abcg2, Ceacam2, Mgp, Glud1, Ctsh, Chi3l1, Rhoj, Dok1, Lcn2, Casp1, Col9a3, Cd200

Study: PMID:15793299
